Organism: Mus musculus
Source: Gene Ontology annotations
Aspect: biological process
Evidence codes: IEA electronic annotation; ISO sequence orthology; ISS sequence or structural similarity

Genes annotated directly (3):
- Usp13 (ubiquitin specific peptidase 13 (isopeptidase T-3)): acts upstream of or within, ISO PMID:26280536
- Otud3 (OTU domain containing 3): acts upstream of or within, ISO PMID:26280536 | involved in, ISS; IEA; ISO
- Usp30 (ubiquitin specific peptidase 30): involved in, ISS; IEA; ISO

GO term: protein K6-linked deubiquitination
A protein deubiquitination process in which a K6-linked ubiquitin chain, i.e. a polymer of ubiquitin formed by linkages between lysine residues at position 6 of the ubiquitin monomers, is removed from a protein.
Identifier: GO:0044313
Parent terms: is a protein deubiquitination
